Organism: Homo sapiens
Source: Harmonizome dataset CTD Gene-Chemical Interactions
Set type: chemical
Association: gene-chemical associations by manual literature curation
Measurement: association by literature curation

Genes (85):
- ACE (angiotensin I converting enzyme)
- PFN1 (profilin 1)
- S100A13 (S100 calcium binding protein A13)
- FANCD2 (FA complementation group D2)
- ANXA1 (annexin A1)
- MAPK3 (mitogen-activated protein kinase 3)
- PDCD6 (programmed cell death 6)
- ECHS1 (enoyl-CoA hydratase, short chain 1)
- MAPK1 (mitogen-activated protein kinase 1)
- SGK2 (serum/glucocorticoid regulated kinase 2)
- SLC5A6 (solute carrier family 5 member 6)
- ADH1C (alcohol dehydrogenase 1C (class I), gamma polypeptide)
- PSMB6 (proteasome 20S subunit beta 6)
- AGT (angiotensinogen)
- ATP5F1A (ATP synthase F1 subunit alpha)
- ECE1 (endothelin converting enzyme 1)
- RAB11B (RAB11B, member RAS oncogene family)
- ROCK1 (Rho associated coiled-coil containing protein kinase 1)
- ATP12A (ATPase H+/K+ transporting non-gastric alpha2 subunit)
- ATP1A3 (ATPase Na+/K+ transporting subunit alpha 3)
- EDNRA (endothelin receptor type A)
- CASP3 (caspase 3)
- MYC (MYC proto-oncogene, bHLH transcription factor)
- MDH2 (malate dehydrogenase 2)
- CANX (calnexin)
- CLDN1 (claudin 1)
- ATP1A1 (ATPase Na+/K+ transporting subunit alpha 1)
- CYC1 (cytochrome c1)
- RPA3 (replication protein A3)
- SLC8A1 (solute carrier family 8 member A1)
- ABCB1 (ATP binding cassette subfamily B member 1)
- BAX (BCL2 associated X, apoptosis regulator)
- HPCAL1 (hippocalcin like 1)
- CS (citrate synthase)
- CALB1 (calbindin 1)
- EIF3K (eukaryotic translation initiation factor 3 subunit K)
- S100B (S100 calcium binding protein B)
- HNRNPA2B1 (heterogeneous nuclear ribonucleoprotein A2/B1)
- ATP4B (ATPase H+/K+ transporting subunit beta)
- ARPC5 (actin related protein 2/3 complex subunit 5)
- PFDN5 (prefoldin subunit 5)
- DSG1 (desmoglein 1)
- ROCK2 (Rho associated coiled-coil containing protein kinase 2)
- NOS1 (nitric oxide synthase 1)
- SLC22A12 (solute carrier family 22 member 12)
- TRPC6 (transient receptor potential cation channel subfamily C member 6)
- CCL2 (C-C motif chemokine ligand 2)
- PTGS2 (prostaglandin-endoperoxide synthase 2)
- HRG (histidine rich glycoprotein)
- MYL12A (myosin light chain 12A)
- LGALS1 (galectin 1)
- TRPC1 (transient receptor potential cation channel subfamily C member 1)
- TXN (thioredoxin)
- PCNA (proliferating cell nuclear antigen)
- PARP1 (poly(ADP-ribose) polymerase 1)
- ATP1A2 (ATPase Na+/K+ transporting subunit alpha 2)
- DUT (deoxyuridine triphosphatase)
- CDKN1A (cyclin dependent kinase inhibitor 1A)
- SGK3 (serum/glucocorticoid regulated kinase family member 3)
- NOS3 (nitric oxide synthase 3)
- SGK1 (serum/glucocorticoid regulated kinase 1)
- CALML5 (calmodulin like 5)
- LSS (lanosterol synthase)
- ACTA2 (actin alpha 2, smooth muscle)
- ASAH1 (N-acylsphingosine amidohydrolase 1)
- GC (GC vitamin D binding protein)
- FANCI (FA complementation group I)
- FH (fumarate hydratase)
- HSPD1 (heat shock protein family D (Hsp60) member 1)
- CAT (catalase)
- TPT1 (tumor protein, translationally-controlled 1)
- A2M (alpha-2-macroglobulin)
- TPI1 (triosephosphate isomerase 1)
- HGF (hepatocyte growth factor)
- HIF1A (hypoxia inducible factor 1 subunit alpha)
- ANXA2 (annexin A2)
- BDNF (brain derived neurotrophic factor)
- CDK2 (cyclin dependent kinase 2)
- CKB (creatine kinase B)
- SLC5A5 (solute carrier family 5 member 5)
- MAPK7 (mitogen-activated protein kinase 7)
- ACAA2 (acetyl-CoA acyltransferase 2)
- DRD1 (dopamine receptor D1)
- KCNH2 (potassium voltage-gated channel subfamily H member 2)
- CNPY2 (canopy FGF signaling regulator 2)

Gene set: Ouabain
Link: http://ctdbase.org/detail.go?type=chem&acc=D010042
